Relations of Homo sapiens ANTXR1 in curated interaction databases, through Pathway Commons

ANTXR1 interacts with ACSL4 (BioGRID) [PMID 34285210]; ANTXR2 (IntAct) [PMID 14507921]; ARF6 (BioGRID) [PMID 34079125]; ARRB2 (IntAct) [PMID 37100772]; ASB10 (BioGRID) [PMID 34285210]; ATP5IF1 (BioGRID) [PMID 34285210]; B4GALNT4 (IntAct/BioGRID) [PMID 28514442]; BAG6 (BioGRID) [PMID 34285210]; BCL2L1 (HPRD) [PMID 11574549]; BRCA1 (HPRD) [PMID 20566643]; BZW1 (BioGRID) [PMID 34285210]; CA11 (IntAct/BioGRID) [PMID 26186194, 28514442]; CAV1 (BioGRID) [PMID 34079125]; CDC42 (BioGRID) [PMID 31871319]; CDC42EP1 (BioGRID) [PMID 33961781]; CIT (BioGRID) [PMID 31586073]; CLEC2B (BioGRID) [PMID 33961781]; CLTC (IntAct) [PMID 37100772]; CNP (BioGRID) [PMID 34285210]; CNTNAP3 (IntAct/BioGRID) [PMID 26186194, 28514442]; COX7A2 (BioGRID) [PMID 34285210]; CRLF2 (BioGRID) [PMID 33961781]; CSPG4 (BioGRID) [PMID 33961781]; DHX38 (BioGRID) [PMID 34285210]; DMXL2 (IntAct/BioGRID) [PMID 26186194, 28514442, 33961781].
ANTXR1 interacts with DNAJC12 (IntAct/BioGRID) [PMID 26186194, 28514442, 33961781]; DTX3L (BioGRID) [PMID 34285210]; EEF2 (BioGRID) [PMID 34285210]; ELAVL1 (BioGRID) [PMID 19322201]; ERF (IntAct/BioGRID) [PMID 26186194, 28514442, 33961781]; ESYT1 (BioGRID) [PMID 34285210]; ETV3 (BioGRID) [PMID 26186194]; FCGRT (IntAct/BioGRID) [PMID 28514442, 33961781]; FLNA (IntAct/BioGRID) [PMID 26496610]; FOXF2 (IntAct/BioGRID) [PMID 26186194, 28514442, 33961781]; GALNT7 (IntAct/BioGRID) [PMID 26186194, 28514442]; GDF11 (BioGRID) [PMID 26186194]; GJB2 (IntAct/BioGRID) [PMID 26496610]; GNAS (BioGRID) [PMID 34285210]; GZMH (BioGRID) [PMID 33961781]; H6PD (IntAct/BioGRID) [PMID 26186194, 28514442, 33961781]; HDAC2 (HPRD) [PMID 10545197]; HLA-B (BioGRID) [PMID 33961781]; HNRNPL (BioGRID) [PMID 28611215]; HSPA5 (IntAct/BioGRID) [PMID 26186194, 28514442, 33961781]; IL13RA2 (IntAct/BioGRID) [PMID 28514442, 33961781]; ITLN1 (BioGRID) [PMID 33961781]; KANK2 (BioGRID) [PMID 26186194]; KDR (IntAct) [PMID 18931684]; KIF14 (BioGRID) [PMID 31586073].
ANTXR1 interacts with KIRREL1 (IntAct/BioGRID) [PMID 26186194, 28514442, 33961781]; KLF8 (IntAct/BioGRID) [PMID 26496610]; KLK15 (BioGRID) [PMID 33961781]; LAGE3 (BioGRID) [PMID 33961781]; LAMB2 (BioGRID) [PMID 33961781]; LMAN2 (BioGRID) [PMID 33961781]; LMO1 (BioGRID) [PMID 33961781]; LRP11 (BioGRID) [PMID 26186194, 33961781]; LRP6 (IntAct/HPRD) [PMID 16564009]; LY86 (BioGRID) [PMID 33961781]; LYPD1 (BioGRID) [PMID 33961781]; LYZL2 (BioGRID) [PMID 33961781]; MANEA (IntAct/BioGRID) [PMID 26186194, 28514442]; MAP2K7 (IntAct/BioGRID) [PMID 26186194, 28514442]; MIB1 (BioGRID) [PMID 31462741]; MT-CO2 (BioGRID) [PMID 34285210]; MYC (BioGRID) [PMID 35013218]; MYH9 (IntAct/BioGRID) [PMID 26496610]; MYO19 (IntAct/BioGRID) [PMID 26496610]; NAAA (BioGRID) [PMID 33961781]; OBSL1 (IntAct/BioGRID) [PMID 26186194, 28514442, 33961781]; OCLN (IntAct/BioGRID) [PMID 28514442, 33961781]; PAM16 (BioGRID) [PMID 26186194]; PANK4 (BioGRID) [PMID 34285210]; PC (IntAct/BioGRID) [PMID 26186194, 28514442].
ANTXR1 interacts with PCDHB3 (BioGRID) [PMID 33961781]; PCYOX1 (IntAct/BioGRID) [PMID 26186194, 28514442, 33961781]; PDIA5 (IntAct/BioGRID) [PMID 26186194, 28514442, 33961781]; PLXNA1 (BioGRID) [PMID 33961781]; PMEL (IntAct/BioGRID) [PMID 28514442, 33961781]; POTEF (IntAct/BioGRID) [PMID 26186194, 28514442, 33961781]; PPOX (BioGRID) [PMID 33961781]; PPP1CB (IntAct/BioGRID) [PMID 26496610]; PRMT2 (IntAct/BioGRID) [PMID 26186194, 28514442, 33961781]; PTPN1 (BioGRID) [PMID 34285210]; RAB10 (BioGRID) [PMID 34285210]; RAB11A (BioGRID) [PMID 37232246]; RAB18 (BioGRID) [PMID 34285210]; RAB25 (BioGRID) [PMID 37232246]; RAC1 (BioGRID) [PMID 31871319]; RAC2 (BioGRID) [PMID 31871319]; RAC3 (BioGRID) [PMID 31871319]; RBCK1 (BioGRID) [PMID 34285210]; RHOA (BioGRID) [PMID 31871319]; RHOB (BioGRID) [PMID 31871319]; RHOC (BioGRID) [PMID 31871319, 34285210]; RHOF (BioGRID) [PMID 31871319]; RHOG (BioGRID) [PMID 31871319]; RHOJ (BioGRID) [PMID 31871319]; RHOQ (BioGRID) [PMID 31871319].
ANTXR1 interacts with RHOU (BioGRID) [PMID 31871319]; RICTOR (IntAct/BioGRID) [PMID 26186194, 28514442, 33961781]; RLIM (BioGRID) [PMID 33961781]; RNF182 (BioGRID) [PMID 34285210]; RNF4 (BioGRID) [PMID 29180619]; RPL23 (IntAct/BioGRID) [PMID 26186194, 28514442]; RSAD1 (BioGRID) [PMID 26186194]; S100A10 (BioGRID) [PMID 34285210]; SAMD1 (IntAct/BioGRID) [PMID 26186194, 28514442]; SEC61B (BioGRID) [PMID 34079125]; SLAMF1 (BioGRID) [PMID 26186194, 33961781]; SLC10A1 (BioGRID) [PMID 33961781]; SPACA1 (IntAct/BioGRID) [PMID 26186194, 28514442, 33961781]; SPSB2 (BioGRID) [PMID 33961781]; SYN1 (IntAct/BioGRID) [PMID 26496610]; TAGLN (IntAct) [PMID 32774160]; TGOLN2 (BioGRID) [PMID 35696571]; TJP2 (BioGRID) [PMID 34285210]; TMEM106B (BioGRID) [PMID 33545068]; TMEM132A (BioGRID) [PMID 33961781]; TMEM30A (IntAct/BioGRID) [PMID 28514442, 33961781]; TNFSF8 (BioGRID) [PMID 33961781]; TOLLIP (BioGRID) [PMID 33545068]; TPM3 (BioGRID) [PMID 34285210]; TRADD (IntAct/BioGRID) [PMID 30561431].
ANTXR1 interacts with TRIM25 (BioGRID) [PMID 29117863]; TRIM35 (BioGRID) [PMID 34285210]; TRIM51 (BioGRID) [PMID 34285210]; TRMT44 (BioGRID) [PMID 26186194, 33961781]; TUBA1A (IntAct/BioGRID) [PMID 26186194, 28514442]; TUBA4A (IntAct/BioGRID) [PMID 26186194, 28514442, 33961781]; TUBB3 (BioGRID) [PMID 26186194]; TUBB4A (BioGRID) [PMID 26186194]; TUBB6 (BioGRID) [PMID 34285210]; TUBB8 (IntAct/BioGRID) [PMID 26186194, 28514442, 33961781]; UBC (BioGRID) [PMID 28190767]; UPK2 (BioGRID) [PMID 33961781]; UTS2 (BioGRID) [PMID 34285210]; VSIG4 (BioGRID) [PMID 33961781]; WFS1 (IntAct/BioGRID) [PMID 26186194, 28514442, 33961781]; WNT5A (IntAct/BioGRID) [PMID 26186194, 28514442, 33961781]; ZNF146 (BioGRID) [PMID 26186194].